# Perrault syndrome 2

Organism: Homo sapiens
Source: Alliance of Genome Resources disease annotations
Evidence codes: IAGP association of genotype and phenotype

A Perrault syndrome that is characterized by sensorineural deafness in both males and females that has material basis in compound heterozygous mutation in the HARS2 gene on chromosome 5q31.

Associated genes (1):
- HARS2 (histidyl-tRNA synthetase 2, mitochondrial): implicated, IAGP

Identifier: DOID:0061117
Synonyms: PRLTS2
Parent terms: is a Perrault syndrome
